ZNF581 (zinc finger protein 581)
Homo sapiens, ChEA3 tissue library, skin

Content: genes co-expressed with the factor in samples of this tissue

Co-expressed genes (300):
NDUFB10, MRPL38, GET3, ADISSP, LSM7, BAX, TMEM141, AP2S1, DDT, EIF3G, PRDX5, FAU, MANBAL, METTL26, NPM3, EIF4EBP1, BAD, APRT, MVB12A, RPL29, YIF1A, TRAPPC2L, TUSC2, YDJC, TIMM13,
TMEM256-PLSCR3, PUSL1, MLST8, MRPL12, NDUFA13, SLC25A39, ERI3, SLC25A6, TIMM17B, SLC25A1, SSNA1, FDX2, ATP5MF, RPL8, EIF3K, MRPS34, AHCY, RPS28P7, TRAPPC1, ECSIT, CCDC124, TCEA2, PRSS21, SLC33A2, MTFP1,
GPX1, ATP5ME, RPLP0, BAK1, TMEM256, AGTRAP, MRPL11, URM1, NICOL1, RPS16, SF3B5, OTUB1, NXT1, ECI1, RPL27A, STK16, RNF167, MRPS2, OVCA2, C1orf122, NUBP2, RPS5, DDRGK1, COX8A, RPS21,
RPLP1, HIGD2A, MPDU1, ATP5MC2, GFER, MZT2B, NDUFA11, RPL18A, MZT2A, DCXR, LAGE3, HDHD5, CISD3, LSM4, SDF2L1, BANF1, POLR2J, UBXN1, PRELID1, EDF1, RHOD, NDUFB7, PPP1R14B, TMUB1, C19orf33,
TMEM147, FAM174C, ZDHHC12, B4GALT2, ST6GALNAC4, MRPL37, MYL6B, CCDC51, NDUFS6, NHP2, PHF5A, POLR2L, SIGMAR1, MRPL4, TUFM, EIF3F, MRPL52, FBXW9, TSEN54, RAB5IF, TSR3, EMC6, CARHSP1, MRPL10, LMAN2,
DHRS4, C19orf53, NDUFAF8, ATOX1, SCAND1, MIEN1, HINT2, ATP5F1D, POLE4, SLX9, AUP1, CCNQ, HRAS, PSMD8, CHCHD1, SNRPD2, DNPH1, GSTP1, RPS19BP1, CHCHD10, COPE, NFKBIL1, CLPP, NME2, RPS28,
BBLN, NUDT14, NDUFS8, POLD2, MIF, ZNF219, WDR83OS, APEH, TMEM222, ZNF358, IMP4, MCRS1, CDIP1, BACC1, LAMTOR1, NLE1, ISOC2, DDOST, NDUFB11, MRPS15, MRPS12, COA4, UBA52, SHMT2, GPX4,
R3HDM4, JTB, RANGRF, CTU2, AGBL5, BABAM1, TMEM265, RPL28, ZNF205, RP11-408P14.1, DGCR6L, TSSC4, METTL27, TSPAN17, HMCES, DCTPP1, CHLSN, NOB1, SRM, UQCR11, NAA10, PPP1R35, DDA1, RPS2P5, TRIP6,
TOMM6, ZNF524, NOP10, PHLDA3, CPA2, SNU13, IZUMO4, ACD, TAX1BP3, HAX1, ARFIP2, MRPS26, SELENOH, DYNLRB1, DPM2, RNF126, PROCR, ATRAID, HSD17B10, MPV17L2, COASY, PTGES2, POLR2I, STOML2, LAMTOR2,
MCRIP2, POLR1D, PIN1, RPS19, SNRPA, UBL5, TKT, RPS3, TIMM10, AC004556.1, CUEDC2, HINT1, TRMT112, CIAO2B, EMD, SMPD2, SGTA, C11orf98, PPP1CA, AC012314.1, AC012314.2, AC012314.3, AC012314.4, AC012314.5, AC012314.6,
PEX10, RELL2, SNRPD3, ARF5, LSM2, PPDPF, PRR7, PGLS, DNPEP, LYPLA2, MRPS24, ZNRD2, NT5C3B, ARL6IP4, CLMB, MRPL41, NELFE, ELOF1, ELOB, THAP4, DPH2, TMEM219, ETHE1, ZMYND19, SMYD5,
SELENOW, RNF181, PPP4C, EIF6, SHISA5, ZFPL1, TEN1, MLF2, POLR2E, RPS15, SLC2A4RG, TMEM258, SUMO3, FNDC4, LYLDT1, COPZ1, MEA1, ZNF787, ATG4D, BCL2L12, TMEM9, DNAL4, RCE1, DEF8, ABCB8
